microRNA set: Esyt2
Species: Mus musculus
Database: miEAA, miRTarBase mature

microRNAs (6):
- mmu-miR-181a-5p
- mmu-miR-24-3p
- mmu-miR-324-3p
- mmu-miR-301b-3p
- mmu-miR-9-5p
- mmu-miR-340-5p
